# embryonic segment posterior compartment

Organism: Drosophila melanogaster
Source: Alliance of Genome Resources curated wild-type expression

Posterior compartment of an embryonic segment.

Genes expressed here (2):
- gsb (gooseberry): (embryonic stage 12, in situ reporter) PMID:8096813; (dorsal closure stage, immunohistochemistry) PMID:8096813; 30 more
- en (engrailed): (embryonic stage 11, immunohistochemistry) PMID:11526071; (embryonic stage, in situ reporter)

Further genes annotated to more specific terms (2):
- Antp (Antennapedia)
- CdGAPr (Cd GTPase activating protein-related)

Identifier: FBbt:00111532
Parent terms: is a developing embryonic structure; is a developmental compartment
Child terms with annotated genes: abdominal segment 1 posterior compartment (1); prothoracic segment posterior compartment (2); mesothoracic segment posterior compartment (2); metathoracic segment posterior compartment (2)
